# RCOR1 CH12.LX mm9

Organism: Mus musculus
Source: Enrichr library ENCODE TF ChIP-seq 2015
Set type: target genes near binding peaks of a transcription factor in ChIP experiments
Resource: http://genome.ucsc.edu/ENCODE/downloads.html

Genes (1999):
1110006O24Rik, 1110038B12Rik, 1500009L16Rik, 1500015A07Rik, 1600020E01Rik, 1700001G17Rik, 1700007L15Rik, 1700012D01Rik, 1700034H15Rik, 1700084E18Rik, 1700113A16Rik, 1700120C14Rik, 1700123M08Rik, 1700125G22Rik, 1810014B01Rik, 1810024B03Rik, 1810055G02Rik, 2010204K13Rik, 2310033P09Rik, 2610005L07Rik, 2610020C07Rik, 2810002D19Rik, 2810408I11Rik, 2810454H06Rik, 3300005D01Rik,
4732491K20Rik, 4831440E17Rik, 4930404I05Rik, 4930426L09Rik, 4930428O21Rik, 4930429F24Rik, 4930444M15Rik, 4930465K10Rik, 4930478L05Rik, 4930503L19Rik, 4930506C21Rik, 4930512B01Rik, 4930554C24Rik, 4930558J18Rik, 4930578M01Rik, 4930594C11Rik, 4931440P22Rik, 4933405D12Rik, 4933406I18Rik, 4933432I03Rik, 4933433G15Rik, 5031434O11Rik, 5730403I07Rik, 5730405O15Rik, 6230400D17Rik,
9030404E10Rik, 9330151L19Rik, 9530051G07Rik, A230108P19Rik, A330041J22Rik, A430005L14Rik, A430093F15Rik, A530088E08Rik, A930015D03Rik, AA414768, AA543186, Aaas, Aars2, AB124611, Abca1, Abca5, Abcc1, Abcc4, Abcd3, Abcf1, Abcg1, Abhd12, Abhd16a, Abi2, Abl2,
Ablim3, Abraxas1, Abtb3, Acaa2, Acadm, Acbd3, Acer3, Acin1, Acly, Acot7, Acox1, Acsl3, Actb, Actl6a, Actn4, Actr10, Acy1, Acyp1, Adam10, Adck2, Adck5, Adk, Adora2a, Adprh, Aff3,
Aff4, Ahr, AI597479, AI607873, AI854703, AI987944, Aimp2, AK010878, Akap1, Akap9, Alg12, Alg8, Alkbh1, Alkbh3, Alkbh7, Amer3, Amz2, Anapc1, Anapc5, Ankrd12, Ankrd40, Ankrd44, Ankrd52, Anks1, Anp32a,
Antkmt, Ap1s2, Ap2b1, Ap5m1, Apbb1ip, Apcs, Apeh, Hap1, Appl2, Aprt, Arap1, Arf1, Arfgef2, Arhgap11a, Arhgap12, Arhgap19, Arhgap22, Arhgap24, Arhgap25, Arhgap27os3, Arhgap35, Arhgap4, Arhgef2, Arhgef39, Arid1b,
Arid2, Arid5a, Arih2, Ark2n, Arl4c, Arl5b, Arl6ip1, Armc10, Armc6, Armcx5, Arpc2, Arpp19, Arrb2, Arrdc1, Dok1, Asb13, Asb3, Asl, Ass1, Atad1, Atad2, Atad2b, Atf7, Atg16l2, Atg3,
Atg4b, Atg4d, Atic, Atl1, Atl2, Atp13a1, Atp5f1a, Atp5f1e, Atp5mk, Atp6ap2, Atp6v0b, Atp6v0c, Atp6v0c-ps2, Atp6v1h, Atp7b, Atp9b, Atpaf1, Atpaf2, Atraid, Atrip, AU040320, Avl9, AW146154, AW209491, B230217C12Rik,
B230319C09Rik, B3galt4, B3gnt2, B4galnt1, B4galt7, Babam2, Bag1, Bag4, Bag5, Bag6, Bambi-ps1, Banf1, Batf, Bax, Bbc3, BC016423, BC028528, BC035044, BC049762, BC051142, BC051226, BC090627, Bcl10, Bcl2l11, Bcl2l13,
Bcl3, Bcl6, Bcor, Bet1l, Bhlha15, Bin3, Blnk, Bloc1s6, Bmpr2, Bnip1, Bola3, Bop1, Bpi, Brcc3, Brd2, Brf2, Bsg, Btaf1, Btbd8, Btg2, Bud31, C030006K11Rik, C030037D09Rik, C1qb, C2cd2l,
C2cd5, C920021L13Rik, Cacnb1, Cad, Calhm6, Calm1, Calm2, Camk2a, Caml, Capns1, Caprin1, Caprin2, Carhsp1, Casp7, Casp8, Casp9, Catsper2, Cbfa2t3, Cbr3, Cbx8, Ccdc112, Ccdc124, Ccdc134, Ccdc167, Ccdc171,
Ccdc174, Ccdc25, Ccdc43, Ccdc66, Ccdc69, Ccdc71, Ccdc85b, Ccdc88a, Ccdc88b, Ccdc91, Ccna2, Ccnf, Ccnj, Ccnl1, Ccnq, Ccr6, Ccz1, Cd164, Cd274, Cd28, Cd300lf, Cd320, Cd47, Cd53, Cd68,
Cd79a, Cdc14a, Cdc16, Cdc42bpb, Cdc42ep4, Cdc50a, Cdca4, Cdca7l, Cdk2, Cdk3, Cdk5, Cdk5r1, Cdk7, Cdkn1a, Cebpb, Cebpz, Cenpe, Cenpq, Cenps, Cep120, Cep250, Cep295, Cep76, Cep85l, Cept1,
Cggbp1, Chaf1b, Champ1, Chchd1, Chchd5, Chek1, Chka, Chkb, Chmp1b2, Chmp2a, Chmp2b, Chmp5, Chordc1, Chpf, Chrac1, Chtf18, Chtop, Ciao3, Cib1, Cirbp, Cisd1, Ciz1, Cks2, Clasp2, Clcc1,
Clcn7, Cldn4, Clec4a1, Clgn, Clic1, Clic5, Clip1, Cln3, Cln5, Clpp, Clptm1l, Cmc1, Cmss1, Cmtm3, Cmtm6, Cmtr1, Cnot10, Cnot8, Cnppd1, Cnst, Cntrob, Coa4, Coa6, Coa8, Commd5,
Commd9, Cops6, Cops7a, Cops7b, Coq5, Coq8a, Coro7, Cox18, Cox4i1, Cox7a1, Cox7a2, Cox7a2l, Coxfa4l3, Cpeb2, Cpm, Cpsf7, Crbn, Creb1, Crebrf, Creg1, Cript, Crkl, Crtc1, Cry2, Csde1,
Cse1l, Csf2rb, Csgalnact1, Cspp1, Csrnp2, Csrp1, Cst3, Cstad, Cstb, Cstf1, Cstf2t, Ctdsp2, Cth, Ctnnb1, Ctsa, Ctsb, Ctss, Ctu2, Cuedc2, Cul1, Cux1, Cwc27, Cxcr5, Cxxc5, Cyc1,
Cyfip1, Cyp2ab1, Cyp4f41-ps, Cyren, Czib, D17H6S53E, D330050G23Rik, D430020J02Rik, D930020B18Rik, D930048N14Rik, Dapk2, Dapk3, Dars2, Daxx, Dcaf4, Dcakd, Dclk2, Dclre1b, Dclre1c, Dcp1a, Dcph1, Dcun1d2, Dcun1d5, Ddhd1, Ddit4l,
Ddx39b, Ddx3x, Ddx51, Decr2, Dedd, Dele1, Dennd1c, Dennd4a, Dennd5a, Dffb, Dgat2, Dgcr6, Dgcr8, Dgki, Dgkz, Dhcr24, Dhdh, Dhps, Dhrs1, Dhx16, Dhx38, Dhx40, Diablo, Dio1, Disp2,
Dlat, Dlg1, Dap3, Dll1, Dlst, Dmac2l, Dmap1, Dmtf1, Dnaaf1, Dnajb1, Dnajb14, Dnajb2, Dnajc13, Dnajc4, Dnase2a, Dnlz, Dnmt3b, Dnph1, Dock8, Dock9, Dok3, Donson, Dop1a, Dpm1, Dpp9,
Dpy19l3, Dpy19l4, Dpysl2, Dr1, Dram2, Drg2, Dtnb, Dtx3l, Dubr, Dus1l, Dus3l, Dusp1, Dusp10, Dusp16, Dusp3, Dvl2, Dvl3, Dxo, Dynll1, Dynlrb1, E130018N17Rik, E2f5, Ebi3, Ech1, Echdc1,
Echdc2, Echdc3, Ecsit, Ect2, Eef1a1, Eef1g, Eef2k, Efcab10, Efhd2, Efr3a, Efr3b, Egln2, Ehd3, Eid1, Eif1b, Eif2ak1, Eif2ak2, Eif2b1, Eif2b3, Eif2d, Eif3g, Eif3i, Eif4a1, Eif4e2, Eif4g2,
Elf1, Elovl3, Elovl5, Elp2, Emc10, Emc7, Emc8, Eme1, Eme2, Enc1, Eno2, Entr1, Eogt, Eola1, Ep400, Epn1, Ercc1, Ercc4, Ercc6, Erh, Eri2, Ermp1, Ero1a, Esyt2, Etf1,
Etnk2, Ets2, Exoc2, Exoc3l, Exoc5, Exoc6, Exoc7, Exoc8, Exosc2, Exosc4, Exosc8, Extl2, Extl3, Ezr, Fa2h, Fads1, Fads6, Faf1, Fahd2a, Fam110a, Fam114a2, Fam124b, Fam13b, Fam193a, Fam219b,
Fam220a, Fam43a, Fam89a, Fam98a, Fam98c, Fanca, Fancc, Farsa, Fasn, Fastk, Fastkd3, Fbxl17, Fbxl18, Fbxl20, Fbxl4, Fbxl6, Fbxo21, Fbxo22, Fbxo25, Fbxo38, Fbxo44, Fbxo5, Fbxw8, Fcgr2b, Fdx1,
Fdx2, Fdxr, Fech, Fgd3, Fhod3, Fip1l1, Fiz1, Fkbp1a, Fkbp3, Fkbp4, Flt3, Flywch1, Fmn2, Fmnl1, Fnta, Fos, Foxo3, Fra10ac1, Fundc2, Fus, Fut1, Fyn, Fzd4, Fzd5, G3bp1,
G3bp2, Gaa, Gabbr1, Gabpa, Gabpb2, Gadd45a, Galc, Galnt10, Ganab, Gapdh, Gar1, Garin5a, Gart, Gba1, Gba2, Gbp7, Gclc, Gdi1, Gdpgp1, Gemin5, Gemin7, Gfi1, Gfod1, Gga2, Gga3,
Ggact, Ggct, Ggnbp1, Ggt7, Gid4, Gigyf2, Gimap3, Gin1, Glb1, Glipr2, Glod4, Glrx3, Gltp, Glud1, Glul, Glyr1, Gm10069, Gm10785, Gm12238, Gm12669, Gm14137, Gm14379, Gm15787, Gm17801, Gm20324,
Gm20604, Gm20605, Gm21057, Gm38431, Gm4285, Gm4532, Gm5134, Gm6634, Gm7854, Gm9958, Gmcl1, Gmfb, Gnai2, Gnb1, Gng12, Gnpda1, Gnptg, Gns, Golga3, Golm1, Gpalpp1, Gpcpd1, Gpn2, Gpr171, Gpr18,
Gpr180, Gpr19, Gprasp1, Gprc5a, Gps1, Gpsm3, Gpx1, Grcc10, Grina, Grk5, Grpel2, Grsf1, Grxcr1, Gstcd, Gtf2a1, Gtf2h3, Gtf2ird2, Gtf3a, Gtf3c5, Gypc, H2-DMb1, H2-K1, H2-K2, H2-Q4, H2-T24,
H2ac12, H2bc12, H2bc18, H2bc4, H4c11, H4c14, H4c8, H4c9, Hapstr1, Hat1, Haus2, Haus4, Hcfc1r1, Hcfc2, Hdac1, Hdac10, Hdac6, Heatr6, Helb, Helq, Helz2, Hemk1, Herpud2, Hexa, Hey2,
Hgh1, Hhex, Hic2, Hif1a, Hmga1, Hmga1b, Hmgb3, Hmgn5, Hmx2, Hnrnpll, Hnrnpm, Hnrnpul2, Homer3, Hpgds, Hps4, Hps5, Hpse, Hsd17b8, Hsdl1, Hsf1, Hsp90ab1, Hspa5, Hspbap1, Hspd1, Hspe1,
Hus1, Hvcn1, Iars2, Ibtk, Icam4, Icosl, Idua, Ifi211, Ifi35, Ifit1, Ifit1bl2, Ifrd2, Ift140, Ighmbp2, Igsf9, Il12rb1, Il17ra, Il2rg, Il4ra, Ilf3, Ilkap, Imp4, Inafm1, Inava, Inca1,
Inf2, Ing2, Ing3, Inka2, Ino80c, Inpp1, Inpp4a, Insr, Ints12, Ints15, Ints5, Ipo9, Iqgap2, Iqgap3, Irak1bp1, Irak2, Irf1, Irf2bpl, Irf8, Isyna1, Itch, Itga3, Itgav, Jak1, Jmjd6,
Jmy, Jpt2, Jrk, Kantr, Kat14, Kat2a, Kat6a, Kat7, Kat8, Kbtbd4, Elk1, Kctd11, Kctd13, Kctd18, Kctd5, Kdm2a, Khdc4, Khnyn, Kif18b, Mpp1, Kifc5b, Klf10, Klhdc3, Klhl11, Klhl21,
Klhl36, Klk4, Knstrn, Kras, Kremen2, Ksr2, L2hgdh, Lag3, Lamtor1, Lats2, Lcorl, Lemd2, Leprotl1, Lgalsl, Lgr4, Lims1, Lin9, Llgl1, Llgl2, Lman2, Lmf1, LOC100503496, Lockd, Lpar2, Lpin1,
Lrch4, Lrmda, Lrp4, Lrrc32, Lrrc41, Lrrc47, Lrrc57, Lrrc58, Lrrc59, Lrrfip2, Lsg1, Lsm1, Lsm2, Lsm3, Lsp1, Lta, Ltb, Luc7l, Ly75, Ly86, Ly96, Lyar, Lyl1, Lypla2, Lyset,
Lysmd2, Lysmd3, Lzic, Macf1, Mad2l1bp, Mafk, Mageh1, Magi3, Maip1, Maml1, Maml3, Man1b1, Man2b2, Manba, Manbal, Map1lc3b, Map1s, Map2k3, Map2k3os, Map2k4, Map3k12, Map4k1, Map4k5, Map7d1, Mapk1,
Mapk14, Mapk1ip1l, Mapk6, Mapk8, Mapk8ip3, Mapkapk3, Marcksl1, Mbd1, Mbnl3, Lpcat4, Mcat, Mcfd2, Mcm3ap, Mcm6, Mcm8, Mcrs1, Mdc1, Mdm2, Mdp1, Meaf6, Mecp2, Med15, Med23, Med25, Med29,
Med6, Med8, Metap1, Mettl17, Mettl23, Mettl25, Mettl3, Mettl9, Mfap3, Mfap3l, Mfn1, Mfsd1, Mfsd2a, Mgme1, Micu2, Mid1ip1, Mier2, Mif4gd, Miga1, Minpp1, Mir1894, Mir1932, Mir1949, Mir212, Mir320,
Mir5131, Mir5135, Mir707, Mirt1, Mkrn1, Mkrn2, Mlf2, Mllt3, Mlycd, Mmgt1, Mmut, Moap1, Mob2, Mob3b, Mob4, Mocs3, Mgat2, Morf4l1, Morrbid, Mospd3, Mov10, Mpdu1, Mpeg1, Mphosph10, Mphosph8,
Mppe1, Mrm3, Mrpl1, Mrpl12, Mrpl2, Mrpl21, Mrpl27, Mrpl3, Mrpl39, Mrpl4, Mrpl44, Mrpl46, Mrpl47, Mrpl53, Mrpl58, Mrps10, Mrps11, Mrps18a, Mrps18c, Mrps27, Mrps33, Mrps34, Mrps35, Mrps5, Ms4a1,
Msh6, Msl3l2, Msmo1, Msrb1, Mta2, Mtch1, Mtcp1, Mterf4, Mtfr2, Mtmr10, Mtmr9, Mtrr, Mtx1, Mx2, Mycbp2, Myd88, Myh11, Myl12b, Myo1g, Myo5a, Myrf, N4bp1, N4bp2, N4bp3, Naa16,
Naa20, Naa38, Nab2, Nabp1, Naca, Nagpa, Nanos1, Napsa, Nars1, Nat10, Natd1, Ncapg2, Ncaph, Ncbp2, Ncbp2as2, Ncdn, Nck1, Nckipsd, Ncoa7, Nde1, Ndor1, Ndrg3, Ndst2, Ndufa10, Ndufaf3,
Ndufaf7, Ndufb8, Ndufb9, Ndufc2, Ndufs2, Ndufs3, Ndufs6, Nek1, Nek4, Nek8, Nelfa, Nelfcd, Nelfe, Nemp2, Neurog3, Nfkb2, Nfkbie, Nfrkb, Nfs1, Nfx1, Nfyb, Ngrn, Nherf1, Nhp2, Nipal3,
Nkiras1, Nlrp1b, Nlrx1, Nmnat1, Noazfp, Noc4l, Noct, Nol12, Nop2, Nop56, Nop9, Nopchap1, Notch2, Nploc4, Cnp, Nqo2, Nradd, Nras, Nrm, Nrros, Nsmce3, Nsun5, Nt5c, Nt5m, Nthl1,
Ntng2, Nuak1, Nudt6, Nufip1, Numbl, Nup188, Nup210, Nup54, Nupr2, Lnpk, Nxnl2, Ola1, Opa1, Opn3, Or11a4, Or5k8, Or7g33, Orai3, Ormdl1, Osbpl1a, Osgin1, Otulinl, Oxa1l, P2rx1, P2ry6,
P4htm, Paf1, Pafah1b1, Paics, Pak1ip1, Pak3, Pamr1, Pank3, Panx1, Papola, Pard3b, Pard6b, Parg, Parp10, Parp14, Parp3, Pced1a, Pcgf3, Pcif1, Pcnx1, Pcyox1l, Pdap1, Pdcd11, Pdcd5, Pde3b,
Pdf, Pdgfa, Pdia3, Pdk1, Pdp1, Pdp2, Pdxk-ps, Pea15a, Pecr, Pelp1, Per2, Pex2, Pex3, Pex6, Pex7, Pgap6, Pgghg, Pggt1b, Pgm3, Pgrmc1, Phc3, Phf1, Phf21b, Phf7, Phf8,
Phlda3, Phrf1, Phtf1, Phyh, Pias1, Pias2, Pick1, Pigb, Pigbos1, Pigc, Pigk, Pigl, Pigo, Pigv, Pigyl, Pik3c2b, Pik3r3, Pik3r6, Pim2, Pinx1, Pip4p1, Pip4p2, Pisd, Pisd-ps1, Pisd-ps2,
Pisd-ps3, Pknox1, Pkp2, Plcl2, Plekhg3, Plekhm2, Plekhm3, Plgrkt, Plk2, Plk4, Plpp6, Plscr1, Plxnd1, Pmm1, Pmpca, Pmvk, Pnpla3, Pnpla6, Pofut1, Poglut1, Pola1, Pola2, Pold4, Poldip2, Pole4,
Polr1a, Polr1h, Polr1has, Polr2i, Polr2l, Polr2m, Polr3d, Polr3g, Pom121, Pomk, Pomp, Pon2, Pot1a, Pot1b, Pou2af1, Pou4f1, Ppara, Ppfibp1, Ppib, Ppig, Ppm1j, Ppp1r16b, Ppp1r2, Ppp1r37, Ppp1r3f,
Ppp1r8, Ppp2ca, Ppp2cb, Ppp2r5d, Ppp4c, Ppp4r3a, Pqbp1, Prelid1, Prelid3a, Prepl, Prim2, Primpol, Prkab1, Prkag2, Prkcb, Prkce, Prkcsh, Pkd1, Prmt2ip, Prmt7, Prorsd1, Prpsap1, Prrc2a, Prss41, Prxl2a,
Psip1, Psmb4, Psmb7, Psmb9, Psmc3, Psme2, Psmg1, Psmg2, Psmg3, Pstpip2, Ptcd2, Ptcd3, Ptdss1, Ptges3, Ptk2, Ptpa, Ptpn2, Ptpn9, Ptpra, Ptprj, Ptprs, Pts, Pus7, Pyurf, R3hcc1l,
Rab10, Rab10os, Rab11fip1, Rab12, Rab22a, Rab24, Rab28, Rab31, Rab33b, Rab35, Rabep1, Rabggta, Rac1, Rad23b, Rad51c, Rad52, Rai1, Rala, Ralgps1, Raly, Rara, Rasgef1b, Rasgrp2, Rasgrp4, Rasl11b,
Rassf7, Raver1, Rb1cc1, Rbl1, Rbl2, Rbm14, Rbm22, Rbm26, Rbm3, Rbm38, Rbm43, Rbm45, Rbm48, Rc3h2, Rdm1, Reck, Rel, Relt, Retreg2, Rex1bd, Rexo5, Rflnb, Rfng, Rgcc, Rgp1,
Rgs14, Rgs9, Rhbdd3, Rheb, Rhoa, Rhoc, Rhof, Rhog, Rhot2, Rigi, Ring1, Rinl, Rint1, Riox1, Rit1, Rmdn3, Rmi1, Rmnd1, Rmp24, Rnaseh2b, Rnasek, Rnf103, Rnf14, Rnf166, Rnf2,
Rnf225, Rnf24, Rnf41, Rnf6, Rnf8, Rnpep, Romo1, Rpf1, Rpl10, Rpl12, Rpl31, Rpl36, Rpl36al, Rpl37, Rpl8, Rplp0, Rplp1, Rpp21, Rprd2, Rps10, Rps18, Rps19bp1, Rps20, Rps28, Rps6ka5,
Rpusd1, Rpusd4, Rreb1, Rrm1, Rsad1, Rsl1d1, Rsl24d1, Rsrc2, Rubcnl, Rufy1, Runx2, Rwdd2a, Rxrb, S100a11, Saal1, Sac3d1, Safb, Safb2, Samd9l, Sar1b, Sash3, Sass6, Sat1, Sav1, Sbf2,
Scaf8, Scamp2, Scand1, Scap, Scaper, Scarb2, Sccpdh, Scmh1, Sco2, Scyl1, Scyl2, Sdc4, Sdf2l1, Sdhaf1, Sdhaf2, Sec16b, Sec24a, Sec24b, Secisbp2, Selenoh, Selenow, Sema7a, Senp5, Senp6, Senp8,
Septin10, Serf2, Serhl, Serpinb1b, Serpinb9, Serpine2, Serpini1, Sertad1, Sertad2, Setd6, Setd7, Setdb2, Setx, Wbp4, Sf3a3, Sf3b1, Sfswap, Sft2d1, Sft2d2, Sgcd, Sh2b2, Sh2b3, Sh2d1b1, Sh3bgrl3, Sh3bp5,
Sh3gl1, Sh3rf1, Sh3tc1, Shisa5, Shld2, Shmt1, Sil1, Simc1, Sir2l1, Siral2, Sirpa, Sirt1, Skic2, Skp1, Slain2, Slamf8, Slc10a7, Slc14a1, Slc16a1, Slc16a13, Slc17a5, Slc1a5, Slc22a15, Slc25a12, Slc25a20,
Slc25a36, Slc2a1, Slc30a4, Slc30a6, Slc30a7, Slc35a1, Slc35a2, Slc35a3, Slc35a5, Slc35b2, Slc35d3, Slc35e2, Slc35g1, Slc36a1os, Slc37a1, Slc37a2, Slc39a4, Slc39a6, Slc39a7, Slc39a8, Slc39a9, Slc41a1, Slc4a2, Slc4a7, Slc52a2,
Slc66a2, Slc68a1, Slc75a1, Slc7a1, Slc7a6, Slc7a6os, Slc9a5, Slc9a7, Slc9a8, Slc9d1, Slfn1, Slfn8, Sltm, Smad5, Smarca4, Smarcb1, Smchd1, Smg8, Smim15, Smpd1, Smu1, Smurf1, Smyd5, Snapc5, Snapin,
Snhg5, Snip1, Snord12, Snrnp200, Snrnp35, Snrnp48, Snrpa1, Snrpc, Snupn, Snx14, Snx29, Snx32, Snx5, Snx6, Soat1, Acat2, Socs1, Socs2, Socs4, Sod2, Sorcs2, Sos1, Sowahc, Sp4, Spag4,
Specc1, Spg11, Spg7, Sphk1, Spi1, Spidr, Spint2, Spire2, Spr, Sprtn, Spryd7, Sptlc1, Srek1ip1, Srf, Srm, Sros1, Srp19, Srrd, Srrm2, Srrt, Srsf3, Srsf7, Ss18, Ss18l2, Ssx2ip,
St6gal1, St7, Stard6, Stat3, Stat4, Stat6, Strap, Strip1, Stub1, Stx11, Stx12, Sugt1, Sumo3, Supt3, Surf1, Surf2, Suv39h2, Svbp, Syn3, Syncrip, Syne2, Syngr3, Synj1, Synj2bp, Syp,
T2, Tada3, Taf3, Taf4b, Taf8, Tagln2, Taok1, Tap1, Tapbp, Tarbp1, Tars3, Tasl2, Tatdn1, Tbc1d1, Tbc1d12, Tbc1d15, Tbc1d20, Tbc1d22a, Tbc1d22b, Tbc1d24, Tbc1d7, Tbcb, Tbck, Tbp, Tceal8,
Tceal9, Tcf12, Tcta, Tefm, Tektip1, Telo2, Tent5c, Tet3, Tex10, Tfdp2, Tfeb, Tfrc, Tgfbr2, Tgfbrap1, Tgif1, Tgif2, Thap4, Thsd1, Ticrr, Timm17b, Timm23, Timm29, Timm50, Tinf2, Tiprl,
Tlcd3a, Tle6, Tlnrd1, Tlr2, Tlr4, Tlr9, Tm2d3, Tm6sf1, Tm7sf2, Tm9sf3, Tma16, Tmco1, Tmem101, Tmem106b, Tmem120a, Tmem126a, Tmem14a, Tmem14c, Tmem154, Tmem161b, Tmem168, Tmem169, Tmem184b, Tmem185b, Tmem192,
Tmem198, Tmem203, Tmem214, Tmem217, Tmem234, Tmem237, Tmem242, Tmem33, Tmem38a, Tmem42, Tmem44, Tmem45a, Tmem60, Tmem87b, Tmem9b, Tmppe, Tmtc1, Tmub2, Tmx1, Tnf, Tnfaip3, Tnfaip8l1, Tnfrsf8, Tnfsf13b, Tnfsf14,
Tnfsf15, Tnfsf9, Tnip1, Tnk2, Tnni2, Tnpo3, Tnrc18, Tnrc6a, Tnrc6c, Tob1, Tob2, Tomm20, Tomm34, Tomm40l, Tor1a, Tpgs1, Traf2, Traip, Trappc12, Trappc2b, Trappc4, Trappc5, Trappc9, Trex1, Trim11,
Trim12c, Trim25, Trim27, Trim41, Trim56, Trmt10b, Trmt10c, Trmt6, Trnau1ap, Trp53inp1, Trpm7, Tsc2, Tsg101, Tsnax, Tspan32, Tspan4, Tspyl3, Tsr3, Ttbk1, Ttk, Ttc17, Ttc27, Ttc28, Ttc3, Ttc39c,
Ttc4, Ttc9b, Ttc9c, Tuba1c, Tubb2a, Tubgcp4, Tut1, Tvp23b, Twnk, Txn1, Txndc15, Txnl4a, Txnl4b, Tyw5, U2af1, Uap1l1, Uba2, Uba3, Ubald1, Ube2a, Ube2b, Ube2d-ps, Ube2g1, Ube2i, Ube2z,
Ube3b, Ubn1, Ubr1, Ubr7, Ubtd2, Ubxn11, Ubxn2a, Ubxn6, Ucp2, Uhrf1, Ulk1, Ulk2, Unc119, Uqcc2, Uqcrb, Urgcp, Urm1, Usb1, Usp11, Usp12, Usp16, Usp19, Usp27x, Usp34, Usp47,
Usp51, Usp6nl, Utp14b, Utp18, Uxt, Vamp1, Vamp2, Vamp3, Vangl2, Vars1, Vasp, Vcpkmt, Vdac3, Vegfa, Vgf, Vhl, Vma12, Vma22, Vpreb3, Vps11, Vps13c, Vps16, Vps18, Vps26a, Vps37a,
Vps37b, Vps37d, Vps51, Vps52, Vps9d1, Was, Washc4, Wdfy4, Wdhd1, Wdr1, Wdr20, Wdr43, Wdr62, Wdr74, Whr1, Wipi1, Wiz, Xkr5, Xpc, Xrcc6, Xrn2, Xtbd1, Yae1d1, Ybey, Yipf2,
Yju2, Yme1l1, Yrdc, Ywhag, Zbtb24, Zbtb25, Zbtb43, Zbtb48, Zbtb49, Zbtb9, Zc3h12a, Zc3h18, Zc3h6, Zcchc18, Zcchc2, Zdhhc13, Zdhhc3, Zdhhc9, Zfand2a, Zfat, Zfhx2, Zfhx3, Zfp12, Zfp148, Zfp160,
Zfp229, Zfp266, Zfp276, Zfp280c, Zfp282, Zfp292, Zfp3, Zfp316, Zfp319, Zfp324, Zfp335, Zfp341, Zfp365, Zfp367, Zfp410, Zfp422, Zfp428, Zfp472, Zfp507, Zfp51, Zfp563, Zfp598, Zfp638, Zfp644, Zfp664,
Zfp672, Zfp706, Zfp740, Zfp771, Zfp784, Zfp810, Zfp827, Zfp846, Zfp871, Zfp961, Zfr, Zfx, Zhx1, Zkscan1, Zkscan17, Zkscan6, Zmym1, Zmynd12, Znhit6, Zpbp, Zranb2, Zrsr2, Zscan29, Zzz3
